# extracellular matrix organization

Organism: Caenorhabditis elegans
Source: Gene Ontology annotations
Aspect: biological process
Evidence codes: IBA biological aspect of ancestor; IEA electronic annotation; IMP mutant phenotype; RCA reviewed computational analysis; TAS traceable author statement

A process that is carried out at the cellular level which results in the assembly, arrangement of constituent parts, or disassembly of an extracellular matrix.

Genes annotated directly (8):
- C16E9.1 (VWFA domain-containing protein): involved in, RCA
- C18H7.1 (VWFA domain-containing protein): involved in, RCA
- cyn-9 (Peptidyl-prolyl cis-trans isomerase 9): involved in, TAS PMID:9407005
- emb-9 (Collagen alpha-1(IV) chain): involved in, IMP PMID:9166417; IBA
- fbl-1 (Fibulin-1): involved in, IMP PMID:22298704; IEA
- gon-1 (A disintegrin and metalloproteinase with thrombospondin motifs gon-1;Peptidase M12B domain-containing protein): involved in, IEA; IBA
- madd-4 (Protein madd-4): involved in, IEA
- mig-6 (Papilin): involved in, IEA

Genes annotated directly: involved in, IBA (16):
- adt-1 (A disintegrin and metalloproteinase with thrombospondin motifs adt-1;Peptidase M12B domain-containing protein)
- adt-2 (A disintegrin and metalloproteinase with thrombospondin motifs adt-2;Peptidase M12B domain-containing protein)
- adt-3 (Peptidase M12B domain-containing protein)
- cle-1 (Collagen alpha-1(XVIII) chain;Endostatin domain-containing protein;Fibronectin type-III domain-containing protein)
- col-115 (Col_cuticle_N domain-containing protein)
- col-135 (COLlagen)
- col-99 (Cuticle collagen 99;Putative cuticle collagen 99)
- F26E4.7 (FAS1 domain-containing protein)
- K03B8.6 (uncharacterized protein)
- let-2 (Collagen alpha-2(IV) chain)
- Y50D7A.13 (30S ribosomal protein S15;Peptidase metallopeptidase domain-containing protein)
- zmp-2 (Matrix metalloproteinase-B)
- zmp-3 (Matrix metalloproteinase-C)
- zmp-4 (Hemopexin;Peptidase metallopeptidase domain-containing protein)
- zmp-5 (Peptidase metallopeptidase domain-containing protein)
- zmp-6 (Peptidase metallopeptidase domain-containing protein)

Further genes annotated to more specific terms (13):
T10H10.2, F47B7.2, lam-1, cdh-3, F35G2.1, pxn-2, hlh-2, ten-1, Y73F8A.26, zmp-1, let-268, epi-1, dig-1

Identifier: GO:0030198
Synonyms: extracellular matrix organisation
Parent terms: is a extracellular structure organization; is a external encapsulating structure organization
Child terms with annotated genes: extracellular matrix disassembly (3); collagen fibril organization (3); basement membrane organization (8); extracellular matrix assembly (5)
